Trichophyton equinum CBS 127.97: curated Gene Ontology annotations
Source: UniProt-GOA
Evidence codes: ISS sequence or structural similarity

ABC-type azole transporter activity (molecular function, GO:0140394)
- MDR2 (ABC multidrug transporter MDR2): enables, ISS
